bronchiole development
Xenopus laevis, Gene Ontology annotations

The biological process whose specific outcome is the progression of a bronchiole from an initial condition to its mature state. This process begins with the formation of the bronchiole and ends with the mature structure. A bronchiole is the first airway branch that no longer contains cartilage; it is a branch of the bronchi.

Identifier: GO:0060435
Parent terms: is a respiratory tube development; part of lung development
Aspect: biological process
Evidence codes: ISS sequence or structural similarity

Genes annotated directly (1):
- tcf21.L (transcription factor 21 L homeolog): acts upstream of or within, ISS
